Organism: Homo sapiens
Source: Harmonizome dataset WikiPathways Pathways 2024
Set type: pathway
Association: protein-pathway associations from curated pathways
Measurement: association by literature curation

Genes (17):
ALPL, CALU, DLL1, DLL3, DLL4, FGFR3, GJA5, ITGA1, JAG1, JAG2, LPAR1, MGP, NOTCH1, PLAT, SAT1, SOX6, VEGFA

Gene list: NOTCH1 regulation of endothelial cell calcification
Link: https://www.wikipathways.org/pathways/WP3413.html
